GO term: pyruvate transmembrane transporter activity
Species: Aspergillus nidulans FGSC A4
Database: Gene Ontology annotations
Description: Enables the transfer of pyruvate, 2-oxopropanoate, from one side of a membrane to the other.
Identifier: GO:0050833
Parent terms: is a monocarboxylic acid transmembrane transporter activity
Aspect: molecular function
Evidence codes: IBA biological aspect of ancestor

Genes annotated directly (2):
- ANIA_10568 (pyruvate transporter MPC1): enables, IBA
- ANIA_08762 (mitochondrial pyruvate carrier family protein): enables, IBA
